GO term: intercellular bridge organization
Species: Macaca mulatta
Database: Gene Ontology annotations
Description: A process that is carried out at the cellular level which results in the assembly, arrangement of constituent parts, or disassembly of the intracellular bridge. An intracellular bridge is a direct link between the cytoplasms of sister cells that allows cells to communicate with one another.
Identifier: GO:0043063
Synonyms: intercellular bridge organisation
Parent terms: is a extracellular structure organization
Aspect: biological process
Evidence codes: IBA biological aspect of ancestor; IEA electronic annotation

Genes annotated directly (2):
- OSGIN1 (oxidative stress induced growth inhibitor 1): involved in, IEA
- TEX14 (testis expressed 14, intercellular bridge forming factor): involved in, IBA; IEA
